Organism: Candida parapsilosis CDC317
Source: Gene Ontology annotations
Aspect: biological process
Evidence codes: IEA electronic annotation

Genes annotated directly (2):
- MSW1 (tryptophan--tRNA ligase): acts upstream of or within, IEA
- WRS1 (tryptophan--tRNA ligase): acts upstream of or within, IEA

GO term: tryptophanyl-tRNA aminoacylation
The process of coupling tryptophan to tryptophanyl-tRNA, catalyzed by tryptophanyl-tRNA synthetase. The tryptophanyl-tRNA synthetase is a class-I synthetase. The activated amino acid is transferred to the 2'-OH group of a tryptophan-accetping tRNA. The 2'-O-aminoacyl-tRNA will ultimately migrate to the 3' position via transesterification.
Identifier: GO:0006436
Parent terms: is a tRNA aminoacylation for protein translation
